# response to isolation stress

Organism: Homo sapiens
Source: miEAA, miRPathDB GO Biological process mature

microRNAs (4):
hsa-miR-1-3p hsa-miR-143-3p hsa-miR-193a-3p hsa-miR-892b
